tip
Homo sapiens, Harmonizome dataset GeneRIF Biological Term Annotations

Set type: biological term
Association: gene-biological term associations from literature-supported statements describing functions of genes
Measurement: association by literature curation

Genes (42):
EFNB2, RAPH1, CFTR, ATM, DYNC2I2, BACE1, EDN2, CD34, ITGA6, KDR, BMP2, PLAU, EEF2K, STAT6, USH1C, GTF2B, IFNA1, STAT3, TRIO, MYO10, TNF, CPB2, FLT4, LCK, VPS35,
FBXW7, VASP, MIR30A, MAPK14, ITFG1, NOTCH1, KCNA1, ITGA2, ITGB1, FAS, SPINK1, DLL4, CDH23, PFN1, SNTN, NAV1, KIF2C
